# Highly expressed in Urothelial cell

Organism: Mus musculus
Source: miEAA, Cellular miRNAome Highly expressed mature

microRNAs (12):
- mmu-let-7c-5p
- mmu-miR-21a-5p
- mmu-miR-181a-5p
- mmu-miR-92a-3p
- mmu-let-7f-5p
- mmu-miR-205-5p
- mmu-miR-191-5p
- mmu-miR-31-5p
- mmu-miR-100-5p
- mmu-miR-22-3p
- mmu-miR-99b-5p
- mmu-miR-27a-3p
